Organism: Homo sapiens
Source: Enrichr library DisGeNET
Set type: genes associated with a disease
Resource: https://www.disgenet.org

Genes (12):
- GLUL (glutamate-ammonia ligase)
- GNE (glucosamine (UDP-N-acetyl)-2-epimerase/N-acetylmannosamine kinase)
- IL10 (interleukin 10)
- IL1B (interleukin 1 beta)
- LCN2 (lipocalin 2)
- NOD2 (nucleotide binding oligomerization domain containing 2)
- PER2 (period circadian regulator 2)
- PGAP3 (post-GPI attachment to proteins phospholipase 3)
- PITX1 (paired like homeodomain 1)
- TLR1 (toll like receptor 1)
- TLR2 (toll like receptor 2)
- TLR4 (toll like receptor 4)

Set: Bacteroides fragilis infection in conditions classified elsewhere and of unspecified site
